Organism: Homo sapiens
Source: ChEA3, ARCHS4 co-expression library
Content: the 300 genes whose expression follows the factor's most closely across public RNA-seq samples

Co-expressed genes (300):
SLC12A1, HOXD9, NPHS2, ZNF318, GTF2A1L, CLCNKB, PTGER3, LRP2, SPATA16, MAEL, OR2AS2P, ZNF563, HOXD10, CYS1, LDHC, PDHA2, CLCNKA, HOXD4, DNAH8, CATSPERT, CDH16, TMEM207, ATP6V1G3, CEP350, RAB5CP1,
KCNJ1, LYZL4, HOXD3, OR2T11, UMOD, OR9G4, AQP2, PPP1R2B, WARS2P1, HOXD11, GSTT2, PTH1R, SLC9B1P1, CCDC70, SLC34A1, HEYL, DDR2, OR2T29, MGAT2P1, GNG12, SPACA1, TMEM174, LCA5L, SPAG17, PPP3R2,
PAX2, OSBPL6, VN1R79P, OR2T10, LAMB1, DNAI4, TUBA3E, AFAP1L1, LAMA4, TMEM247, PRAC2, TP53TG3E, PPARGC1A, LAMC1, HIPK4, TMEM72, SOX18, EMCN, COBLL1, DNAJB3P, MST1L, ARHGAP29, AGXT2, CASKIN2, SLC22A6,
CUBN, TWIST1, EGF, TMEM89, HOXC6, CRIM1, EVC, ADAD1, MYF5, KIRREL1, CD81, ZNRF4, HOXC4, SASH1, NAT8, HOXD13, NID1, CRTAP, CAV1, REC114, HOXA10, CLIC4, COPS7A, PRKAR1AP1, PLCL1,
RPL31P20, LIMA1, HOXC10, MS4A5, NPR1, SEPTIN10, CRYZ, ADGRA2, NR2F2, XG, PDCL2P1, HOXB7, BACE2, LAMB2, TAF5, ECSCR, HAND2, RGS5, SPANXD, ERICH6B, SLC12A3, APOOP3, MTND4LP13, CAVIN1, HOXB3,
FSTL1, ATP1B1, PKP4, FKBP9, RHOC, HOXA11, FZD4, ATP1A1, PHF8, HOXB6, MCAM, ADAMTSL1, RFTN1, FZD1, KCNJ16, DAB2, PRRX1, EFEMP1, PLSCR4, SLC22A12, WASF1P1, DYNLRB2, AIF1L, PPFIBP1, PCOLCE,
ECM1, SLIT3, BHMT, TANC1, CANX, ROBO4, COL4A2, HMGB4, NKAPL, MARCHF11, SNAI2, COL15A1, TSACC, MXRA7, PTPN14, IQUB, WT1, FMO1, ADAMTS5, CALU, CCDC110, TIMP2, CDH5, SPARC, ANTXR1,
CLDN16, MME, EMP1, WWTR1, RPL23AP80, MYO1C, FERMT2, S100A6, ARHGAP24, TGIF2LX, RPL10L, ZNF503, ADGRL4, HDLBP, TINAG, PKHD1, TGFBR2, RCN1, TFCP2L1, ZMYND12, NFE2L1, ADAMTS15, VWF, IGFBP7, PLA2R1,
JCAD, MMP2, TSPAN9, SPATA22, PARVA, RIBC2, ADRA1D, VEGFB, MITF, SLC5A12, FOXC1, CALCRL, GAS1, PHOX2A, SYCP1, CDKN3, GASK1B, ASAP2, SCARF2, HSPG2, ITGB1, TCF21, TEAD1, FKBP10, SSPN,
SAMD11, PDGFRB, TEX38, FBN1, TBX18, ZMAT3, HSPA12B, ANGPTL2, HOXA3, TRABD2B, PAX8, SYDE1, TIE1, SLC22A8, FRMD6, MEOX2, TRAM2, IVNS1ABP, DLC1, RAB11FIP5, HOXB8, ITGAV, KRABD1, SIX1, SETD7,
SPACA4, ITPRIPL2, MTARC2, SH3D19, CLEC14A, GGN, ACVRL1, TWIST2, PGAM1P10, IGHVIII-5-1, SERPINH1, EHD2, SMTN, CAV2, BTG4, SCML1, RAI14, CTNNAL1, TM9SF3, GPX8, TNS2, VEGFC, COL6A1, DYNLL1P5, NTN4,
CCN1, PCOLCE2, AMOTL2, LRRC17, CALD1, YBX3, ADAM7, LAPTM4A, SLC6A13, CYTH3, KIF1C, HOXA5, FABP4, COL3A1, TP53TG3F, ABI3BP, RASSF8, PKDCC, PTPRB, PALMD, THBS1, CD109, NRP1, OR4K3, TMCO2

Transcription factor: HOXD8 (homeobox D8)
